Set: PMC9338292-41467 2022 32098 MOESM13 ESM.xlsx-FigS5i-Nascent 3Hr Up
Species: Homo sapiens
Database: Enrichr library Rummagene signatures
Study: PMC9338292
Set type: gene sets mined from supplementary tables of open-access papers
Resource: https://rummagene.com/

Labelled up (939):
SEC13, POFUT4, BNIP3L, CARS1, CYLD, PIM3, ZNF217, PLAUR, TNIP1, PGM3, IL16, F2RL1, RAPH1, TNFSF15, PIM1, FOLR3, KIF3C, SGMS2, GREM1, SERTAD2, PAX8, CKAP4, ULBP2, GOLGB1, SPRR2A,
NCOA7, FHIP1A, UFM1, DESI2, SEC24A, RAB32, KCTD7, CFLAR, ATF4, PLEKHN1, EGLN3, CCDC80, PPARD, ZMIZ1, ALDOA, DUSP3, CYTH3, GJB4, NINJ1, ATP1A3, TBC1D15, ITPKC, GNA15, COPB1, TXNRD1,
TRPS1, SLC16A3, RORA, TARS3, B3GNT4, CSF1, OSER1, DDIT3, HEPHL1, STARD10, SIRT1, MTFR1, MALL, TMCC3, PDK1, LACTB, SLC25A52, ADRB2, SELPLG, ANXA8L1, TMCC1, AMPD3, VPS28, RGS16, GORASP2,
SGK1, OSBP2, NR1D1, FOLR2, MIS12, CCNL1, TICAM1, SQSTM1, RNASEK, CXCL5, SAV1, MAP1LC3B, JAK1, PANX1, MNT, RAB11FIP5, ERRFI1, TACSTD2, FAM241A, ANXA2P2, ACADVL, PSD4, KLF3, SERPINB2, XBP1,
FAM107B, NDE1, CSTB, CAVIN3, MAFA, DUSP8, DSG2, CHAC1, DDIT4, SOCS6, YPEL5, KDM7A, ZBTB10, CALCOCO1, FRMD6, SLC2A1, GPRC5C, BNIP3, LBH, MANF, MKNK2, LHFPL2, PIGA, CREB5, TPI1,
C1QTNF1, SLC30A1, AKR1C3, PRSS8, GPR37, ABL2, ADAMTS9, WDR47, ATP6V1C2, DENND2C, BLCAP, KCMF1, NFKB1, RNASE4, DYRK3, YWHAZ, GTPBP1, S1PR3, SLC25A51, RAB7A, SLC2A14, TPBG, PDIA4, RYBP, VLDLR,
MAP2, STAT5A, ARSG, NPC1, SNX29P2, PPP1CB, TMEM107, EPRS1, ABCA5, RAB30, DUSP14, B4GALT1, PI4K2A, MAFG, ZFYVE1, MAP3K13, TSC22D2, MBNL2, RHOB, STK40, ZFAND2A, N4BP3, SEC31A, IRF6, OCLN,
CYSTM1, KLF2, RNF122, TRIB3, DUSP16, TSC22D1, ETS1, KLHL21, SPSB1, SPRR2B, HYOU1, RELB, ULBP1, RNF185, CLIC1, SGMS1, CITED2, B4GALT5, CDR2, CYP1B1, FBXL20, SACK1G, RHPN2, CPEB2, LYPD6,
DNAJC25-GNG10, CCDC93, SARS1, STARD13, IL23A, BCL10, PLK2, ZBTB5, HSPA5, TVP23C-CDRT4, CRELD2, TXNDC11, TMED7, GADD45B, CREBRF, DOCK3, PRMT2, STC2, LIF, BBC3, USP43, LRRFIP2, PROSER2, MAP2K1, FBXO32,
TJP2, AMOTL1, SMYD3, APLP1, MXI1, HS3ST2, TBC1D23, GUK1, KDELR2, STX5, GCSAM, PIK3IP1, GANC, RAB9A, UBC, MED10, KDM3A, LONP1, HAPSTR1, DAPK3, MCL1, PGLYRP3, OAT, CYTH1, NECTIN4,
ERO1A, ARPC5, PHLDA3, IRF1, TAX1BP1, FOSL2, UAP1, EPHB3, SAMTOR, BIK, FOXO3, SEC61B, AKR1C1, DERL3, SH3BP5L, LRP2BP, SAMD12, ADPRS, NFIL3, TVP23C, CLDN1, UQCC6, COPE, JMY, NIPAL4,
CCL20, PRRC1, EZR, ETS2, REL, SH3BP4, SPTLC2, PTPRG, MAGT1, RNF181, MORF4L1, MAP1S, PEX5L, SDR16C5, LYSMD3, RAB20, ZBTB2, EDN1, RAB33B, PPP2CB, ULBP3, MXD4, SACK1B, CDKN1C, CLK1,
ID4, ANKRD37, PEPD, HRH1, PFKP, HDAC9, CSF2, SYVN1, ALG12, WIPI1, CDKN1A, PRDM1, MYL12B, HSP90B1, TPRA1, TMTC1, TNFRSF12A, CEBPB, UBTD2, FSTL3, GRAMD2B, EFNB1, DAAM1, CSRP1, TENM2,
IL1A, SPRR2E, KDM6B, HM13, KRT33A, UBE2H, KLHL24, TUBB3, MAPK6, ADI1, PTGS2, FBXL2, ATXN1, BET1, TP53BP2, RASD1, BEST1, PNPLA8, TCEAL9, BCL2L1, BAMBI, TENT5B, SIGLEC15, SLPI, LARP6,
PIK3CA, CDK6, NR4A3, SHISA2, RSRP1, PPP2R2A, ARMCX3, INHBA, OTUD1, FOXP2, WSB1, TM4SF1, MGAT2, ST6GALNAC5, ERP44, FERMT2, IPMK, NOCT, BTG2, SELENOK, CISD2, CXCL2, RHOV, ARL8A, ERC1,
RNF11, SLC28A3, IL1RN, SNX9, EGR3, CCDC102A, ZNF267, CLU, ATG13, CEBPD, CRB3, MISP, CCNO, ZBTB43, NFKBIE, NRAS, PPP1R3G, ADM2, SYNPO, ARID5A, UBXN7, NR4A1, CHD2, SLC5A10, LATS2,
GTPBP2, RNF144B, MGAT4B, FSIP2, ANXA5, PRSS2, AKR1C2, DIAPH2, ITGA5, SEC24D, ARF1, BASP1, VGLL3, IGFBP3, PPP4R4, NRIP1, SERPINB1, MARCKS, SPAG9, P4HA2, PDIA6, BACH1, SDCBP, SPOCK1, KCNK1,
MFGE8, NDEL1, SRSF12, CCDC9, GABARAPL1, PRSS3, JOSD1, DNAJB9, JUP, OPTN, PJA2, STX3, DENND1C, PPP1R15A, GJB5, JUN, IL1RAPL1, SOCS2, FAM110B, CRELD1, ABHD4, TAF4B, HERPUD1, ZSWIM4, BSDC1,
ENSA, KCTD11, SERPINB8, PNPLA2, AHNAK2, SIAH2, IL24, CAPZA2, RHPN2P1, GFPT1, TMED9, GEM, FILIP1L, TMBIM6, NFKB2, FTL, EFNB2, ZFP36, MTURN, KLF6, CBX4, KRTAP19-3, DYRK1B, A4GALT, PTCH2,
ADRB1, SSR4, RABGEF1, PELI1, BMP2, QKI, MMP1, INO80D, LRRFIP1, NACAD, DNAJC3, LGALS3, IL38, RIOK3, CXCL6, CSRNP1, LITAF, BHLHE40, ADM, PABPN1, STARD5, SESN2, RND1, GNAI3, HMOX1,
RAB3IP, CSRP2, SLC2A3, LSMEM1, CFAP20DC, GPX3, NLRP10, CLDND1, FTH1, WDR13, IRAK2, CDH1, FBXL3, SPIDR, ALOXE3, PPP1R3B, TCAF2, ATF3, CDK2AP2, MAL2, CLDN4, FA2H, CCNG1, B3GNT5, SOD2,
JARID2, CCNG2, LRAT, MCU, PDE4DIP, TTPAL, TMEM184A, SERINC1, RP2, MAP1LC3B2, EMP1, TULP3, ATP2B4, MYCN, ISCA1, NAGK, LOX, KANSL1, GMPPB, CCDC50, SOS2, ZC3H12A, EEA1, MIEF2, CDH13,
MAPK7, MARCKSL1, TCP11L2, PRKCE, FSD1L, HSP90B2P, IL7, FOSB, EHF, TMED7-TICAM2, CXCL1, TOR1AIP2, TRIM72, TGIF1, RLF, MXD1, PISD, ESM1, PERP, FBXO33, INSIG2, ENTPD7, NUCB2, IFNGR1, SMIM14,
RNF223, CYP1A1, CA14, SLC38A2, ABTB1, NAB2, RTL5, CNKSR3, SDF2L1, ULK1, NUPR1, BEAN1, CDC42EP4, FAM180A, RSRC2, SOWAHC, ACAP1, TRA2B, LMO4, CREB3L2, MFHAS1, BTG1, UGCG, P4HB, DAPP1,
UBALD2, DSP, CDKN2B, COPG1, RAB2A, TRIM52, KLF4, PXDC1, GNRH1, CAMK2D, MINDY2, PNRC1, FAM131A, TRAM1, SLC23A1, OXSR1, CXCL3, TMED2, LRRC49, TOR1AIP1, RAP2A, HDAC5, GABARAPL3, TSLP, SPRR2F,
RAB5A, TBC1D17, HBP1, SWAP70, UBALD1, KRT17, CCN1, SDC4, SLC7A1, PEA15, DUSP10, SPRR2D, RNF139, PRSS3P2, TRIML2, P4HA1, ARL8B, STT3A, IER5, LAYN, ADAM8, PDLIM1, ATG2A, TRIM17, SPRY2,
IRF2BP2, NIBAN1, PRSS1, KLF5, ARL5B, SPSB3, MAFF, SPCS3, TOB1, MOB2, GPRC5A, PTPRR, ANXA8, GULP1, ALKBH5, MYL12A, EGLN1, ANXA1, SERPINB9, LAPTM4A, KLF7, TSPYL2, CD59, SLC6A9, TRIB1,
IL1B, EID3, CCDC186, MSANTD3, ANKRD33B, YPEL2, DNER, IL36G, AHNAK, SHMT2, SMIM29, CDKN1B, CD83, RIPK2, PTPRK, MAFB, GADD45A, PFKFB3, DYNLRB1, OVOL1, TNIP2, HECA, MAST4, F11R, ARF4,
MUC16, DNAJB11, GPT2, FOS, ANKZF1, CYP2S1, RNF19A, DSE, TLNRD1, NAMPT, RNMT, AJAP1, CXCL16, H1-10, ACVR1, CCNA1, OGT, HS3ST1, TNFAIP8, RRAD, AVPI1, MIMS1, ALG2, PDCD4, UBE2J1,
SAMD4A, MAFK, KRT6B, GBE1, TNFRSF19, VCP, VDAC2, SLC7A11, KCNS3, DUSP1, KLF13, CREB3, MYADM, SERP1, FGF2, TAGLN2, MAP3K8, ANXA2, FEM1C, ARG2, SNX25, PGK1, CDC42, LMO7, RPN1,
PTGER4, CANT1, TNFAIP1, SPAG1, EIF4EBP1, ABI1, RAP2B, MT1X, TUBB2A, DHDH, TMOD3, LURAP1L, STARD4, STX11, ZNF395, HK2, PLEKHF1, BRD2, KLF9, TMBIM1, CHIC2, TMED5, CCSER2, MAP2K3, ZNF654,
IL6R, UBAP1, UGDH, EMP3, AK4, TMEM263, NANS, SEC61G, BTG3, YWHAH, PMAIP1, SOCS3, PARD6B, UPP1, DERL2, KRT6C, NFKBIZ, DENND3, GARS1, DEDD2, SELENOS, DTNA, MAF1, ARL4A, ARHGEF2,
ARC, RGMA, LPAR2, RALA, SLC15A4, EFNA1, CDKN2A, VMP1, SGPP2, PER1, FNDC3B, GJB3, NEDD9, DNAJB5, PTP4A1, HSPA13, TMEM265, DNAJC25, CAMTA1, NDRG1, SSR2, HILPDA, CLIC4, SERPINB5, IRS2,
SERINC3, PDE4D, UBQLN2, ERO1B, PDIA3, PPP3CC, SNX33, NRBF2, HCAR3, PLAGL2, HBEGF, BIRC3, ELF4, SYT14, DSG3, RASGEF1B, FBXO25, MT2A, TNFAIP2, ATG101, NRARP, IL20, CEBPG, RND3, DUSP5,
GRB7, SLC1A4, EIF2AK3, RAD51B, EXPH5, N4BP1, NUAK2, SPRR2G, MYDGF, CDA, RRAGC, IL33R, HIVEP2, HCAR2, SAT1, RASSF5, OSTC, SYT7, GMFB, ELK1, LDHA, SNX29, TRPV3, TVP23B, CKB,
SLC75A1, SEMA3A, FBXO8, ZXDA, CXADR, TNFAIP3, CHMP2B, NR1D2, GRHL3, CALU, FZD10, TRAF1, CD55, EAPP, COQ10B, IFRD1, CALR, CLK3, CNPY3, TCAF2C, FAM131B, NFE2L2, LZTS3, SPTBN4, RTN4R,
DRAM1, ACBD3, AMOTL2, CTH, PGM1, PDLIM3, MTRF1L, GPR176, INSIG1, PPP2R5B, SRSF3, NECAP2, SFN, AKR1C4, ADAMTS1, NEFM, PPIB, PPIF, ELK3, EHD1, JUND, RASSF9, SLC35B1, NAV3, ZSWIM6,
FRAT2, KRT6A, CHMP1B, RNF19B, ZXDB, AK4P3, MGLL, NFKBIA, PJA1, ELF3, DEPP1, NR4A2, FEM1B, FICD
